# Fetal Development-L2-Intestine-Myeloid Cells

Organism: Homo sapiens
Source: Enrichr library Azimuth 2023
Set type: marker genes of a cell type
Resource: https://azimuth.hubmapconsortium.org/

Genes (9):
SAMHD1, AOAH, PELI1, DNASE1L3, XYLT1, HLA-DRB1, UTRN, SRGN, SEMA6B
